Gene set: myocardin
Organism: Homo sapiens
Source: Harmonizome dataset GeneRIF Biological Term Annotations
Set type: biological term
Association: gene-biological term associations from literature-supported statements describing functions of genes
Measurement: association by literature curation

Genes (16):
- FOXO3 (forkhead box O3)
- ITGA8 (integrin subunit alpha 8)
- KLF4 (KLF transcription factor 4)
- MAPK1 (mitogen-activated protein kinase 1)
- MAPK3 (mitogen-activated protein kinase 3)
- MEF2C (myocyte enhancer factor 2C)
- MIR1-1 (microRNA 1-1)
- MIR143 (microRNA 143)
- MIR145 (microRNA 145)
- MRTFA (myocardin related transcription factor A)
- MYOCD (myocardin)
- PPP1R14A (protein phosphatase 1 regulatory inhibitor subunit 14A)
- RHOA (ras homolog family member A)
- SERPINB5 (serpin family B member 5)
- SMARCA4 (SWI/SNF related BAF chromatin remodeling complex subunit ATPase 4)
- TEAD1 (TEA domain transcription factor 1)
